Organism: Homo sapiens
Source: GTRD 20.06 (part 11 of 17)
Method: at least one ChIP-seq meta-cluster of the factor in the promoter, -1000 to +100 bp from the transcription start site

Bound genes, continued:
HMGN3-AS1, HMGN4, HMGN5, HMGXB3, HMGXB4, HMHB1, HMMR, HMOX1, HMOX2, HMSD, HMX1, HMX2, HMX3, HNF1A, HNF1A-AS1, HNF1B, HNF4A, HNF4A-AS1, HNF4G, HNMT, HNRNPA0, HNRNPA1, HNRNPA1L3, HNRNPA1P17, HNRNPA1P19,
HNRNPA1P29, HNRNPA1P33, HNRNPA1P34, HNRNPA1P45, HNRNPA1P57, HNRNPA2B1, HNRNPA3, HNRNPA3P10, HNRNPA3P11, HNRNPA3P12, HNRNPA3P14, HNRNPA3P16, HNRNPA3P3, HNRNPA3P9, HNRNPAB, HNRNPC, HNRNPCP3, HNRNPCP8, HNRNPCP9, HNRNPD, HNRNPDL, HNRNPF, HNRNPH1, HNRNPH1P1, HNRNPH2,
HNRNPH3, HNRNPK, HNRNPKP1, HNRNPKP3, HNRNPKP4, HNRNPL, HNRNPLL, HNRNPLP1, HNRNPM, HNRNPMP2, HNRNPR, HNRNPU, HNRNPUL1, HNRNPUL2, HNRNPUL2-BSCL2, HOATZ, HOGA1, HOMER1, HOMER2, HOMER3, HOMEZ, HOOK1, HOOK2, HOOK3, HOPX,
HORMAD1, HORMAD2, HOTAIR, HOTAIRM1, HOXA-AS3, HOXA1, HOXA10, HOXA10-AS, HOXA10-HOXA9, HOXA11, HOXA11-AS, HOXA13, HOXA2, HOXA3, HOXA4, HOXA5, HOXA6, HOXA7, HOXA9, HOXB-AS1, HOXB-AS3, HOXB-AS4, HOXB1, HOXB13, HOXB2,
HOXB3, HOXB4, HOXB5, HOXB6, HOXB7, HOXB8, HOXB9, HOXC-AS1, HOXC-AS2, HOXC10, HOXC11, HOXC12, HOXC13, HOXC13-AS, HOXC4, HOXC5, HOXC6, HOXC8, HOXC9, HOXD1, HOXD10, HOXD11, HOXD12, HOXD13, HOXD3,
HOXD4, HOXD8, HOXD9, HP, HP1BP3, HPAT5, HPCA, HPCAL1, HPCAL4, HPD, HPDL, HPF1, HPGD, HPGDS, HPN, HPR, HPRT1, HPS1, HPS3, HPS4, HPS5, HPS6, HPSE, HPSE2, HPX,
HR, HRAS, HRAT17, HRC, HRCT1, HRG, HRH1, HRH2, HRH3, HRH4, HRK, HROB, HS1BP3, HS1BP3-IT1, HS2ST1, HS3ST1, HS3ST2, HS3ST3A1, HS3ST3B1, HS3ST4, HS3ST5, HS3ST6, HS6ST1, HS6ST2, HS6ST3,
hsa-mir-1253, hsa-mir-423, HSBP1, HSBP1L1, HSCB, HSD11B1, HSD11B1-AS1, HSD11B1L, HSD11B2, HSD17B1, HSD17B1-AS1, HSD17B10, HSD17B11, HSD17B12, HSD17B13, HSD17B14, HSD17B1P1, HSD17B2, HSD17B3, HSD17B3-AS1, HSD17B4, HSD17B6, HSD17B7, HSD17B7P2, HSD17B8,
HSD3B1, HSD3B2, HSD3B7, HSD3BP2, HSD52, HSDL1, HSDL2, HSF1, HSF2, HSF2BP, HSF4, HSF5, HSFY1P1, HSH2D, HSP90AA1, HSP90AB1, HSP90AB7P, HSP90B1, HSP90B2P, HSPA12A, HSPA12A-AS1, HSPA13, HSPA14, HSPA1A, HSPA1B,
HSPA1L, HSPA2, HSPA2-AS1, HSPA4, HSPA4L, HSPA5, HSPA5-DT, HSPA5P1, HSPA6, HSPA7, HSPA8, HSPA8P3, HSPA8P4, HSPA8P6, HSPA9, HSPB1, HSPB2, HSPB2-C11orf52, HSPB3, HSPB6, HSPB7, HSPB8, HSPB9, HSPBAP1, HSPBAP1P1,
HSPBP1, HSPD1, HSPD1P10, HSPD1P12, HSPD1P5, HSPD1P7, HSPE1, HSPE1-MOB4, HSPE1P1, HSPE1P22, HSPE1P27, HSPG2, HSPH1, HTATIP2, HTATSF1, HTD2, HTN1, HTR1A, HTR1B, HTR1D, HTR1E, HTR2A, HTR2B, HTR3A, HTR3B,
HTR3C, HTR3E, HTR3E-AS1, HTR4, HTR5A, HTR5BP, HTR6, HTR7, HTR7P1, HTRA1, HTRA2, HTRA3, HTRA4, HTT, HTT-AS, HUNK, HUS1, HUS1B, HUWE1, HVCN1, HYAL1, HYAL2, HYAL3, HYAL4, HYCC1,
HYCC2, HYDIN, HYDINP1, HYI, HYI-AS1, HYKK, HYLS1, HYMAI, HYOU1, HYOU1-AS1, HYPK, IAH1, IAPP, IARS1, IARS2, IARS2P1, IBA57, IBA57-DT, IBSP, IBTK, ICA1, ICA1L, ICAM1, ICAM2, ICAM3,
ICAM4, ICAM4-AS1, ICAM5, ICE1, ICE2, ICMT, ICMT-DT, ID1, ID2, ID2-AS1, ID3, ID4, IDE, IDH1, IDH1-AS1, IDH2, IDH3A, IDH3B, IDH3G, IDI1, IDI2, IDI2-AS1, IDNK, IDO1, IDO2,
IDS, IDUA, IER2, IER3, IER3IP1, IER5, IER5L, IFFO1, IFFO2, IFI16, IFI27, IFI27L1, IFI27L2, IFI30, IFI35, IFI44, IFI44L, IFI6, IFIH1, IFIT1, IFIT2, IFIT3, IFIT5, IFITM1, IFITM10,
IFITM2, IFITM3, IFITM3P2, IFITM5, IFITM9P, IFNA1, IFNA11P, IFNA13, IFNA14, IFNA16, IFNA17, IFNA2, IFNA20P, IFNA5, IFNA6, IFNA7, IFNA8, IFNAR1, IFNAR2, IFNAR2-IL10RB, IFNE, IFNG, IFNG-AS1, IFNGR1, IFNGR2,
IFNK, IFNL1, IFNL4, IFNL4P1, IFNLR1, IFNNP, IFNW1, IFNWP18, IFNWP19, IFNWP5, IFNWP9, IFRD1, IFRD2, IFT122, IFT140, IFT172, IFT20, IFT22, IFT25, IFT27, IFT38, IFT43, IFT46, IFT52, IFT54,
IFT56, IFT57, IFT70A, IFT70B, IFT74, IFT74-AS1, IFT80, IFT81, IFT88, IFTAP, IGBP1, IGBP1C, IGBP1P3, IGBP1P5, IGDCC3, IGDCC4, IGF1, IGF1R, IGF2, IGF2BP1, IGF2BP2, IGF2BP2-AS1, IGF2BP3, IGF2R, IGFALS,
IGFBP1, IGFBP2, IGFBP3, IGFBP4, IGFBP5, IGFBP6, IGFBP7, IGFBP7-AS1, IGFBPL1, IGFL1P2, IGFL2, IGFL2-AS1, IGFL4, IGFLR1, IGFN1, IGHA2, IGHD, IGHD1-14, IGHD1-20, IGHD1-26, IGHD2-2, IGHD2-8, IGHD3-10, IGHD3-22, IGHD3-3,
IGHD3-9, IGHD4-11, IGHD4-23, IGHD4-4, IGHD5-12, IGHD7-27, IGHE, IGHEP1, IGHEP2, IGHG1, IGHG2, IGHJ1, IGHJ1P, IGHJ2, IGHJ2P, IGHJ3, IGHJ3P, IGHJ4, IGHJ5, IGHJ6, IGHM, IGHMBP2, IGHV1-17, IGHV1-18, IGHV1-24,
IGHV1-3, IGHV1-45, IGHV1OR21-1, IGHV3-11, IGHV3-19, IGHV3-21, IGHV3-22, IGHV3-23, IGHV3-25, IGHV3-29, IGHV3-30, IGHV3-30-2, IGHV3-33-2, IGHV3-35, IGHV3-36, IGHV3-37, IGHV3-38, IGHV3-41, IGHV3-42, IGHV3-43, IGHV3-48, IGHV3-49, IGHV3-52, IGHV3-53, IGHV3-54,
IGHV3-57, IGHV3-62, IGHV3-63, IGHV3-64D, IGHV3-66, IGHV3-7, IGHV3-71, IGHV3-72, IGHV3-74, IGHV3-75, IGHV3-76, IGHV3-79, IGHV4-28, IGHV4-30-2, IGHV4-34, IGHV4-55, IGHV5-78, IGHV6-1, IGHV7-27, IGHV7-34-1, IGHV7-56, IGHVII-22-1, IGHVII-30-1, IGHVII-30-21, IGHVII-33-1,
IGHVII-44-2, IGHVII-51-2, IGHVII-60-1, IGHVIII-13-1, IGHVIII-2-1, IGHVIII-25-1, IGHVIII-26-1, IGHVIII-47-1, IGHVIII-5-1, IGHVIII-67-2, IGHVIII-76-1, IGHVIII-82, IGIP, IGKC, IGKJ1, IGKJ2, IGKJ3, IGKJ4, IGKJ5, IGKV1-17, IGKV1D-43, IGKV1D-8, IGKV2-30, IGKV2-36, IGKV2-4,
IGKV2D-18, IGKV2D-30, IGKV2D-38, IGKV2D-40, IGKV3-11, IGKV3D-20, IGKV6D-41, IGLC1, IGLC2, IGLC3, IGLC4, IGLC5, IGLCOR22-2, IGLJ4, IGLJCOR18, IGLL3P, IGLL5, IGLV1-36, IGLV1-40, IGLV1-41, IGLV1-47, IGLV1-51, IGLV11-55, IGLV2-11, IGLV2-18,
IGLV2-23, IGLV2-28, IGLV2-33, IGLV2-8, IGLV3-10, IGLV3-12, IGLV3-15, IGLV3-16, IGLV3-19, IGLV3-21, IGLV3-22, IGLV3-25, IGLV3-32, IGLV3-9, IGLV4-69, IGLV5-45, IGLV6-57, IGLV7-43, IGLV7-46, IGLV9-49, IGLVI-68, IGLVI-70, IGLVIV-53, IGLVIV-65, IGLVV-58,
IGLVV-66, IGLVVII-41-1, IGSF1, IGSF10, IGSF11, IGSF21, IGSF22, IGSF23, IGSF3, IGSF5, IGSF8, IGSF9, IGSF9B, IHH, IHO1, IK, IKBIP, IKBKB, IKBKB-DT, IKBKE, IKBKE-AS1, IKBKG, IKBKGP1, IKZF1, IKZF2,
IKZF3, IKZF4, IKZF5, IL10, IL10RA, IL10RB, IL11, IL11RA, IL12A, IL12A-AS1, IL12B, IL12RB1, IL12RB2, IL13, IL13RA1, IL13RA2, IL15, IL15RA, IL16, IL17B, IL17C, IL17D, IL17F, IL17RA, IL17RB,
IL17RC, IL17RD, IL17RE, IL17REL, IL18, IL18BP, IL18R1, IL18RAP, IL19, IL1B, IL1R1, IL1R1-AS1, IL1R2, IL1RAP, IL1RAPL1, IL1RAPL2, IL1RN, IL2, IL20, IL20RA, IL20RB, IL21R, IL22RA1, IL22RA2, IL23A,
IL23R, IL24, IL27, IL27RA, IL2RA, IL2RB, IL2RG, IL3, IL31, IL31RA, IL32, IL33, IL33R, IL34, IL36B, IL36R, IL36RN, IL37, IL38, IL3RA, IL40, IL4I1, IL4R, IL5, IL5RA,
IL6, IL6R, IL6R-AS1, IL6RP1, IL6ST, IL6ST-DT, IL7, IL7R, IL9, IL9R, IL9RP2, IL9RP4, IL9RP5, ILDR1, ILDR2, ILF2, ILF3, ILF3-DT, ILK, ILKAP, ILRUN, ILRUN-AS1, IMMP1L, IMMP2L, IMMT,
IMMTP1, IMP3, IMP3P1, IMP3P2, IMP4, IMPA1, IMPA2, IMPACT, IMPDH1, IMPDH1P10, IMPDH2, IMPG1, IMPG2, INA, INAFM1, INAFM2, INAVA, INCA1, INCENP, INF2, ING1, ING2, ING2-DT, ING3, ING4,
ING5, INGX, INHA, INHBA, INHBA-AS1, INHBB, INHBC, INHBE, INIP, INKA1, INKA2, INKA2-AS1, INMT, INMT-MINDY4, INO80, INO80B, INO80B-WBP1, INO80C, INO80D, INO80E, INPP1, INPP4A, INPP4B, INPP5A, INPP5B,
INPP5D, INPP5E, INPP5F, INPP5J, INPP5K, INPPL1, INS, INSC, INSIG1, INSIG1-DT, INSIG2, INSL4, INSL5, INSL6, INSM1, INSM2, INSR, INSRR, INSYN1, INSYN2A, INSYN2B, INTS1, INTS10, INTS11, INTS12,
INTS13, INTS14, INTS15, INTS2, INTS3, INTS4, INTS5, INTS6, INTS6-AS1, INTS6L, INTS6L-AS1, INTS6P1, INTS7, INTS8, INTS9, INTU, INVS, IP6K1, IP6K2, IP6K3, IPCEF1, IPMK, IPO11, IPO13, IPO4,
IPO5, IPO7, IPO8, IPO8P1, IPO9, IPO9-AS1, IPPK, IQANK1, IQCB1, IQCC, IQCE, IQCF1, IQCF2, IQCF3, IQCF4P, IQCF5, IQCF6, IQCH, IQCH-AS1, IQCK, IQCK-AS1, IQCM, IQCN, IQGAP1, IQGAP2,
IQGAP2-AS1, IQGAP3, IQSEC1, IQSEC2, IQSEC3, IQSEC3-AS3, IQSEC3P2, IQSEC3P3, IQUB, IRAG1, IRAG1-AS1, IRAG2, IRAK1, IRAK1BP1, IRAK2, IRAK3, IRAK4, IREB2, IRF1, IRF2, IRF2-DT, IRF2BP1, IRF2BP2, IRF2BPL, IRF3,
IRF4, IRF5, IRF5P1, IRF6, IRF7, IRF8, IRF9, IRGC, IRGM, IRGQ, IRS1, IRS2, IRS4, IRX1, IRX2, IRX3, IRX4, IRX4-DT, IRX5, IRX6, ISCA1, ISCA2, ISCU, ISG15, ISG20,
ISG20L2, ISL1, ISL1-DT, ISL2, ISLR, ISLR2, ISM1, ISM2, ISOC1, ISOC2, IST1, ISX, ISY1, ISY1-RAB43, ISYNA1, ISYNA1P1, ITCH, ITFG1, ITFG2, ITFG2-AS1, ITGA1, ITGA10, ITGA11, ITGA2, ITGA2-AS1,
ITGA2B, ITGA3, ITGA4, ITGA5, ITGA6, ITGA7, ITGA8, ITGA9, ITGA9-AS1, ITGAE, ITGAEP1, ITGAL, ITGAM, ITGAV, ITGAX, ITGB1, ITGB1-DT, ITGB1BP1, ITGB1BP2, ITGB2, ITGB2-AS1, ITGB3, ITGB3BP, ITGB4, ITGB5,
ITGB6, ITGB7, ITGB8, ITGB8-AS1, ITGBL1, ITIH1, ITIH2, ITIH3, ITIH4, ITIH4-AS1, ITIH5, ITIH6, ITK, ITLN1, ITLN2, ITM2A, ITM2B, ITM2C, ITPA, ITPK1, ITPK1-AS1, ITPKA, ITPKB, ITPKB-IT1, ITPKC,
ITPR1, ITPR1-DT, ITPR2, ITPR3, ITPRID1, ITPRID2, ITPRIP, ITPRIPL1, ITPRIPL2, ITSN1, ITSN2, IVD, IVL, IVNS1ABP, IWS1, IYD, IZUMO1, IZUMO1R, IZUMO2, IZUMO3, IZUMO4, JADE1, JADE2, JADE3, JAG1,
JAG2, JAGN1, JAK1, JAK2, JAK3, JAKMIP1, JAKMIP1-DT, JAKMIP2, JAKMIP2-AS1, JAKMIP3, JAM2, JAM3, JAML, JARID2, JARID2-AS1, JAZF1, JCAD, JCADP1, JCHAIN, JDP2, JHY, JKAMP, JKAMPP1, JMJD1C, JMJD1C-AS1,
JMJD4, JMJD4P1, JMJD6, JMJD7, JMJD7-PLA2G4B, JMJD8, JMY, JOSD1, JOSD2, JPH1, JPH2, JPH3, JPH4, JPT1, JPT2, JPX, JRK, JRKL, JSRP1, JTB, JTB-DT, JTBP1, JUN, JUNB, JUND,
JUP, KAAG1, KALRN, KANK1, KANK1-AS1, KANK2, KANK3, KANK4, KANSL1, KANSL1-AS1, KANSL1L, KANSL2, KANSL3, KANTR, KARS1, KARS1P2, KASH5, KAT14, KAT2A, KAT2B, KAT5, KAT6A, KAT6B, KAT7, KAT8,
KATNA1, KATNAL1, KATNAL2, KATNB1, KATNBL1, KATNBL1P5, KATNIP, KAZALD1, KAZALD1-DT, KAZN, KBTBD11, KBTBD11-AS1, KBTBD11-OT1, KBTBD12, KBTBD13, KBTBD2, KBTBD3, KBTBD4, KBTBD6, KBTBD6-DT, KBTBD7, KBTBD8, KC6, KC877392.1, KCMF1,
KCNA1, KCNA2, KCNA3, KCNA4, KCNA5, KCNA6, KCNA6-AS1, KCNAB1, KCNAB1-AS2, KCNAB2, KCNAB3, KCNB1, KCNB2, KCNC1, KCNC2, KCNC3, KCNC4, KCNC4-DT, KCND1, KCND2, KCND3, KCND3-AS1, KCND3-IT1, KCNE1, KCNE2,
KCNE3, KCNE4, KCNF1, KCNG1, KCNG2, KCNG3, KCNG4, KCNH1, KCNH2, KCNH3, KCNH4, KCNH5, KCNH6, KCNH7, KCNH7-AS1, KCNH8, KCNIP1, KCNIP1-AS1, KCNIP1-OT1, KCNIP2, KCNIP2-AS1, KCNIP3, KCNIP4, KCNJ1, KCNJ10,
KCNJ11, KCNJ12, KCNJ13, KCNJ14, KCNJ15, KCNJ16, KCNJ2, KCNJ2-AS1, KCNJ3, KCNJ4, KCNJ5, KCNJ5-AS1, KCNJ6, KCNJ8, KCNJ9, KCNK1, KCNK10, KCNK12, KCNK13, KCNK15, KCNK16, KCNK2, KCNK3, KCNK4, KCNK4-CATSPERZ,
KCNK5, KCNK6, KCNK7, KCNK9, KCNMA1, KCNMA1-AS1, KCNMB1, KCNMB2, KCNMB3, KCNMB4, KCNN1, KCNN2, KCNN3, KCNN4, KCNQ1, KCNQ1-AS1, KCNQ1DN, KCNQ1OT1, KCNQ2, KCNQ3, KCNQ4, KCNQ5, KCNQ5-IT1, KCNRG, KCNS1,
KCNS2, KCNS3, KCNT1, KCNT2, KCNU1, KCNV1, KCP, KCTD1, KCTD10, KCTD10P1, KCTD11, KCTD12, KCTD13, KCTD14, KCTD15, KCTD16, KCTD17, KCTD18, KCTD19, KCTD2, KCTD20, KCTD21, KCTD21-AS1, KCTD3, KCTD4,
KCTD5, KCTD6, KCTD7, KCTD8, KCTD9, KDELR1, KDELR2, KDELR3, KDF1, KDM1A, KDM1B, KDM2A, KDM2B, KDM3A, KDM3B, KDM4A, KDM4B, KDM4C, KDM4D, KDM4E, KDM5A, KDM5B, KDM5C, KDM5D, KDM6A,
KDM6B, KDM7A, KDM7A-DT, KDM8, KDR, KDSR, KDSR-DT, KEAP1, KEL, KERA, KF456478.1, KF459542.1, KGD4, KHDC1, KHDC1-AS1, KHDC1L, KHDC4, KHDRBS1, KHDRBS2, KHDRBS2-OT1, KHDRBS3, KHK, KHNYN, KHSRP, KHSRPP1,
KIAA0040, KIAA0087, KIAA0232, KIAA0319, KIAA0319L, KIAA0408, KIAA0513, KIAA0586, KIAA0753, KIAA0825, KIAA0930, KIAA1143, KIAA1143P2, KIAA1191, KIAA1191P1, KIAA1191P2, KIAA1210, KIAA1217, KIAA1328, KIAA1328P1, KIAA1549, KIAA1549L, KIAA1586, KIAA1614, KIAA1614-AS1,
KIAA1671, KIAA1671-AS1, KIAA1755, KIAA1958, KIAA2012, KIAA2013, KIAA2013P1, KICS2, KIDINS220, KIF11, KIF12, KIF13A, KIF13B, KIF14, KIF15, KIF16B, KIF17, KIF18A, KIF18B, KIF19, KIF1A, KIF1B, KIF1C, KIF20A, KIF20B,
KIF21A, KIF21B, KIF22, KIF23, KIF23-AS1, KIF24, KIF25, KIF26A, KIF26B, KIF26B-AS1, KIF27, KIF2A, KIF2B, KIF2C, KIF3A, KIF3AP1, KIF3B, KIF3C, KIF4A, KIF4B, KIF5A, KIF5B, KIF5C, KIF6, KIF7,
KIF9, KIFAP3, KIFBP, KIFC1, KIFC2, KIFC3, KILH, KIN, KIR2DL3, KIR2DL4, KIR3DL1, KIR3DL3, KIR3DP1, KIR3DX1, KIRREL1, KIRREL2, KIRREL3, KIRREL3-AS3, KISS1, KISS1R, KIT, KITLG, KIZ, KIZ-AS1, KL,
KLB, KLC1, KLC2, KLC3, KLC4, KLF1, KLF10, KLF11, KLF13, KLF14, KLF15, KLF16, KLF17, KLF17P2, KLF2, KLF2-DT, KLF3, KLF4, KLF4P1, KLF5, KLF6, KLF7, KLF8, KLHDC1, KLHDC10,
KLHDC2, KLHDC3, KLHDC4, KLHDC7A, KLHDC7B, KLHDC8A, KLHDC8B, KLHDC9, KLHL1, KLHL10, KLHL11, KLHL12, KLHL13, KLHL14, KLHL15, KLHL17, KLHL18, KLHL2, KLHL20, KLHL21, KLHL22, KLHL24, KLHL25, KLHL25P1, KLHL26,
KLHL27, KLHL28, KLHL29, KLHL3, KLHL31, KLHL32, KLHL33, KLHL34, KLHL35, KLHL36, KLHL38, KLHL4, KLHL40, KLHL41, KLHL42, KLHL5, KLHL6, KLHL6-AS1, KLHL7, KLHL8, KLHL9, KLK1, KLK10, KLK11, KLK12,
KLK13, KLK15, KLK2, KLK3, KLK4, KLK5, KLK6, KLK7, KLK8, KLK9, KLKB1, KLKP1, KLLN, KLRC1, KLRC2, KLRC3, KLRD1, KLRF1, KLRF2, KLRG1, KLRG2, KLRK1, KLRK1-AS1, KMO, KMT2A,
KMT2B, KMT2C, KMT2D, KMT2E, KMT5A, KMT5AP2, KMT5AP3, KMT5B, KMT5C, KNCN, KNDC1, KNG1, KNL1, KNOP1, KNOP1P2, KNSTRN, KNTC1, KPNA1, KPNA2, KPNA2P1, KPNA3, KPNA4, KPNA5, KPNA6, KPNA7,
KPNB1, KPNB1-DT, KPRP, KPTN, KRABD1, KRABD1-AS1, KRABD2, KRABD3, KRABD4, KRABD5, KRAS, KRCC1, KREMEN1, KREMEN2, KRI1, KRIT1, KRR1, KRT1, KRT10, KRT10-AS1, KRT12, KRT13, KRT14, KRT15, KRT16,
KRT16P1, KRT16P6, KRT17, KRT17P3, KRT17P6, KRT18, KRT18P12, KRT18P13, KRT18P14, KRT18P15, KRT18P16, KRT18P20, KRT18P21, KRT18P24, KRT18P26, KRT18P27, KRT18P28, KRT18P29, KRT18P31, KRT18P32, KRT18P34, KRT18P35, KRT18P36, KRT18P37, KRT18P38,
KRT18P39, KRT18P4, KRT18P42, KRT18P43, KRT18P44, KRT18P45, KRT18P46, KRT18P48, KRT18P5, KRT18P51, KRT18P52, KRT18P53, KRT18P54, KRT18P55, KRT18P57, KRT18P58, KRT18P59, KRT18P6, KRT18P60, KRT18P63, KRT18P64, KRT18P65, KRT18P67, KRT18P68, KRT19,
KRT19P1, KRT19P2, KRT19P3, KRT19P6, KRT2, KRT20, KRT222, KRT223P, KRT23, KRT24, KRT26, KRT27, KRT3, KRT33B, KRT34, KRT36, KRT39, KRT4, KRT40, KRT41P, KRT42P, KRT5, KRT6A, KRT6B, KRT6C,
KRT7, KRT7-AS, KRT71, KRT72, KRT73, KRT73-AS1, KRT74, KRT75, KRT76, KRT77, KRT78, KRT79, KRT8, KRT80, KRT81, KRT83, KRT85, KRT86, KRT87P, KRT89P, KRT8P10, KRT8P11, KRT8P12, KRT8P14, KRT8P15,
KRT8P17, KRT8P19, KRT8P20, KRT8P21, KRT8P22, KRT8P28, KRT8P3, KRT8P31, KRT8P33, KRT8P35, KRT8P36, KRT8P37, KRT8P39, KRT8P41, KRT8P43, KRT8P44, KRT8P47, KRT8P49, KRT8P5, KRT8P50, KRT8P8, KRT8P9, KRT9, KRTAP1-1, KRTAP1-3,
KRTAP1-4, KRTAP1-5, KRTAP10-1, KRTAP10-10, KRTAP10-12, KRTAP10-2, KRTAP10-3, KRTAP10-4, KRTAP10-5, KRTAP10-6, KRTAP10-7, KRTAP10-9, KRTAP12-1, KRTAP12-2, KRTAP12-3, KRTAP13-2, KRTAP13-4, KRTAP13-5P, KRTAP16-1, KRTAP17-1, KRTAP19-1, KRTAP19-4, KRTAP19-9P, KRTAP2-1, KRTAP2-2,
KRTAP2-3, KRTAP2-4, KRTAP20-2, KRTAP20-4, KRTAP21-3, KRTAP21-4P, KRTAP22-2, KRTAP23-1, KRTAP24-1, KRTAP27-1, KRTAP29-1, KRTAP3-1, KRTAP3-2, KRTAP3-3, KRTAP4-1, KRTAP4-12, KRTAP4-16, KRTAP4-2, KRTAP4-4, KRTAP4-5, KRTAP4-6, KRTAP4-7, KRTAP4-8, KRTAP4-9, KRTAP5-10,
KRTAP5-11, KRTAP5-14P, KRTAP5-2, KRTAP5-5, KRTAP5-6, KRTAP5-7, KRTAP5-8, KRTAP5-9, KRTAP5-AS1, KRTAP8-1, KRTAP9-1, KRTAP9-10P, KRTAP9-2, KRTAP9-3, KRTAP9-4, KRTAP9-6, KRTAP9-8, KRTAP9-9, KRTCAP2, KRTCAP3, KRTDAP, KSR1, KSR2, KTI12, KTN1,
KTN1-AS1, KXD1, KY, KYAT1, KYAT3, KYNU, L1CAM, L1CAM-AS1, L1TD1, L2HGDH, L3HYPDH, L3MBTL1, L3MBTL2, L3MBTL3, L3MBTL4, L3MBTL4-AS1, LACC1, LACRT, LACTB, LACTB2, LACTB2-AS1, LACTBL1, LAD1, LAG3, LAGE3,
LAIR1, LALBA, LAMA1, LAMA2, LAMA3, LAMA4, LAMA5, LAMA5-AS1, LAMB1, LAMB2, LAMB3, LAMB4, LAMC1, LAMC1-AS1, LAMC2, LAMC3, LAMP1, LAMP2, LAMP3, LAMP5, LAMP5-AS1, LAMTOR1, LAMTOR2, LAMTOR3, LAMTOR4,
LAMTOR5, LAMTOR5-AS1, LANCL1, LANCL2, LANCL3, LAP3, LAP3P1, LAP3P2, LAPTM4A, LAPTM4B, LAPTM5, LARGE-AS1, LARGE1, LARGE1-AS1, LARGE2, LARP1, LARP1B, LARP1BP1, LARP4, LARP4B, LARP4B-DT, LARP6, LARP7, LARP7P1, LARP7P2,
LARP7P4, LARS1, LARS2, LAS1L, LASP1, LAT, LAT2, LATS1, LATS2, LAX1, LAYN, LBH, LBHD1, LBP, LBR, LBX1, LBX1-AS1, LBX2, LBX2-AS1, LCA5, LCA5L, LCAT, LCDR, LCE1B, LCE1C,
LCE1D, LCE1E, LCE1F, LCE2A, LCE3A, LCE3B, LCE3D, LCE3E, LCE4A, LCEP1, LCEP2, LCEP4, LCK, LCLAT1, LCMT1, LCMT1-AS1, LCMT1-AS2, LCMT2, LCN1, LCN10, LCN12, LCN15, LCN1P1, LCN2, LCN6,
LCN8, LCN9, LCNL1, LCOR, LCORL, LCP1, LCP2, LCT, LCT-AS1, LCTL, LDAF1, LDAH, LDB1, LDB2, LDB3, LDC1P, LDHA, LDHAL6A, LDHAL6B, LDHB, LDHBP3, LDHC, LDHD, LDLR, LDLRAD1,
LDLRAD3, LDLRAD4, LDLRAD4-AS1, LDLRAD4-AS3, LDLRAP1, LDOC1, LEAP2, LECT2, LEF1, LEF1-AS1, LEFTY1, LEFTY2, LEFTY3P, LEKR1, LELP1, LEMD1, LEMD1-DT, LEMD2, LEMD3, LENEP, LENG1, LENG8, LENG8-AS1, LENG9, LEO1,
LEP, LEPR, LEPROT, LEPROTL1, LERFS, LETM1, LETM1P1, LETM2, LETMD1, LETR1, LFNG, LGALS1, LGALS12, LGALS3, LGALS3BP, LGALS4, LGALS7B, LGALS8, LGALS8-AS1, LGALS9, LGALSL, LGI1, LGI2, LGI3, LGI4,
LGMN, LGR4, LGR4-AS1, LGR5, LGR6, LGSN, LHB, LHCGR, LHFPL1, LHFPL2, LHFPL3, LHFPL3-AS1, LHFPL4, LHFPL5, LHFPL6, LHFPL7, LHPP, LHX1, LHX1-DT, LHX2, LHX2-AS1, LHX3, LHX4, LHX5, LHX6,
LHX8, LHX9, LIAS, LIAT1, LIF, LIF-AS1, LIF-AS2, LIFR, LIFR-AS1, LIG1, LIG3, LIG4, LILRA1, LILRA2, LILRB1, LILRB3, LILRB4, LILRB5, LILRP2, LIM2, LIMA1, LIMCH1, LIMD1, LIMD2, LIME1,
LIMK1, LIMK2, LIMK2P1, LIMS1, LIMS1-AS1, LIMS2, LIN28B, LIN28B-AS1, LIN37, LIN52, LIN54, LIN7A, LIN7B, LIN7C, LIN9, LINC-PINT, LINC00028, LINC00051, LINC00052, LINC00112, LINC00113, LINC00114, LINC00158, LINC00160, LINC00161,
LINC00163, LINC00165, LINC00173, LINC00174, LINC00184, LINC00189, LINC00200, LINC00207, LINC00208, LINC00210, LINC00216, LINC00222, LINC00229, LINC00237, LINC00240, LINC00242, LINC00251, LINC00254, LINC00261, LINC00269, LINC00272, LINC00276, LINC00278, LINC00290, LINC00293,
LINC00294, LINC00297, LINC00301, LINC00302, LINC00303, LINC00304, LINC00305, LINC00308, LINC00309, LINC00310, LINC00311, LINC00316, LINC00317, LINC00323, LINC00326, LINC00327, LINC00330, LINC00334, LINC00336, LINC00339, LINC00343, LINC00345, LINC00347, LINC00351, LINC00354,
LINC00355, LINC00358, LINC00364, LINC00365, LINC00373, LINC00379, LINC00382, LINC00383, LINC00391, LINC00395, LINC00396, LINC00397, LINC00410, LINC00424, LINC00426, LINC00442, LINC00445, LINC00448, LINC00452, LINC00454, LINC00457, LINC00458, LINC00460, LINC00462, LINC00466,
LINC00467, LINC00469, LINC00471, LINC00472, LINC00473, LINC00474, LINC00477, LINC00479, LINC00484, LINC00485, LINC00486, LINC00487, LINC00488, LINC00491, LINC00494, LINC00499, LINC00501, LINC00504, LINC00506, LINC00513, LINC00515, LINC00517, LINC00520, LINC00523, LINC00525,
LINC00528, LINC00533, LINC00536, LINC00540, LINC00543, LINC00547, LINC00552, LINC00554, LINC00557, LINC00558, LINC00559, LINC00561, LINC00562, LINC00563, LINC00566, LINC00570, LINC00572, LINC00574, LINC00578, LINC00581, LINC00583, LINC00587, LINC00589, LINC00592, LINC00601,
LINC00602, LINC00604, LINC00605, LINC00606, LINC00607, LINC00609, LINC00612, LINC00613, LINC00615, LINC00616, LINC00618, LINC00619, LINC00620, LINC00622, LINC00624, LINC00626, LINC00628, LINC00629, LINC00632, LINC00635, LINC00639, LINC00640, LINC00641, LINC00642, LINC00645,
LINC00648, LINC00652, LINC00654, LINC00658, LINC00659, LINC00661, LINC00662, LINC00664, LINC00665, LINC00667, LINC00668, LINC00670, LINC00671, LINC00676, LINC00678, LINC00680, LINC00682, LINC00685, LINC00687, LINC00689, LINC00690, LINC00691, LINC00692, LINC00698, LINC00703,
LINC00706, LINC00707, LINC00708, LINC00710, LINC00836, LINC00838, LINC00839, LINC00841, LINC00845, LINC00847, LINC00850, LINC00852, LINC00853, LINC00856, LINC00857, LINC00858, LINC00861, LINC00862, LINC00863, LINC00867, LINC00868, LINC00869, LINC00870, LINC00871, LINC00877,
LINC00879, LINC00880, LINC00881, LINC00885, LINC00886, LINC00892, LINC00896, LINC00898, LINC00901, LINC00904, LINC00906, LINC00907, LINC00908, LINC00910, LINC00911, LINC00919, LINC00921, LINC00926, LINC00927, LINC00929, LINC00933, LINC00937, LINC00939, LINC00940, LINC00941,
LINC00942, LINC00943, LINC00945, LINC00951, LINC00954, LINC00957, LINC00958, LINC00960, LINC00964, LINC00967, LINC00970, LINC00971, LINC00972, LINC00973, LINC00974, LINC00987, LINC00989, LINC00993, LINC00994, LINC00996, LINC01003, LINC01005, LINC01007, LINC01010, LINC01011,
LINC01012, LINC01013, LINC01014, LINC01016, LINC01018, LINC01020, LINC01028, LINC01029, LINC01031, LINC01036, LINC01038, LINC01044, LINC01047, LINC01053, LINC01056, LINC01069, LINC01072, LINC01074, LINC01082, LINC01087, LINC01089, LINC01090, LINC01091, LINC01093, LINC01095,
LINC01097, LINC01098, LINC01100, LINC01101, LINC01102, LINC01103, LINC01106, LINC01107, LINC01108, LINC01109, LINC01111, LINC01115, LINC01116, LINC01117, LINC01124, LINC01126, LINC01128, LINC01132, LINC01133, LINC01134, LINC01139, LINC01140, LINC01142, LINC01143, LINC01144,
LINC01145, LINC01148, LINC01149, LINC01152, LINC01153, LINC01159, LINC01162, LINC01163, LINC01168, LINC01169, LINC01176, LINC01177, LINC01179, LINC01180, LINC01191, LINC01192, LINC01194, LINC01198, LINC01201, LINC01204, LINC01205, LINC01206, LINC01209, LINC01210, LINC01214,
LINC01215, LINC01217, LINC01224, LINC01227, LINC01229, LINC01231, LINC01233, LINC01234, LINC01235, LINC01239, LINC01241, LINC01243, LINC01249, LINC01251, LINC01252, LINC01254, LINC01255, LINC01257, LINC01258, LINC01260, LINC01264, LINC01266, LINC01267, LINC01270, LINC01271,
LINC01273, LINC01275, LINC01276, LINC01278, LINC01280, LINC01284, LINC01285, LINC01287, LINC01290, LINC01291, LINC01293, LINC01298, LINC01300, LINC01303, LINC01305, LINC01307, LINC01310, LINC01315, LINC01322, LINC01327, LINC01331, LINC01332, LINC01336, LINC01337, LINC01339,
LINC01342, LINC01343, LINC01348, LINC01350, LINC01352, LINC01353, LINC01354, LINC01356, LINC01359, LINC01360, LINC01363, LINC01365, LINC01366, LINC01370, LINC01376, LINC01386, LINC01387, LINC01391, LINC01392, LINC01393, LINC01395, LINC01399, LINC01402, LINC01404, LINC01409,
LINC01410, LINC01411, LINC01414, LINC01419, LINC01426, LINC01427, LINC01429, LINC01431, LINC01433, LINC01435, LINC01436, LINC01441, LINC01443, LINC01444, LINC01446, LINC01447, LINC01448, LINC01450, LINC01451, LINC01456, LINC01460, LINC01465, LINC01467, LINC01470, LINC01471,
LINC01474, LINC01479, LINC01481, LINC01482, LINC01483, LINC01484, LINC01485, LINC01487, LINC01492, LINC01494, LINC01495, LINC01497, LINC01498, LINC01499, LINC01500, LINC01501, LINC01502, LINC01503, LINC01504, LINC01505, LINC01506, LINC01508, LINC01511, LINC01513, LINC01514,
LINC01516, LINC01518, LINC01520, LINC01523, LINC01524, LINC01525, LINC01527, LINC01531, LINC01535, LINC01537, LINC01538, LINC01541, LINC01547, LINC01549, LINC01550, LINC01551, LINC01553, LINC01554, LINC01555, LINC01558, LINC01559, LINC01562, LINC01563, LINC01564, LINC01565,
LINC01567, LINC01569, LINC01572, LINC01574, LINC01581, LINC01582, LINC01583, LINC01585, LINC01586, LINC01587, LINC01589, LINC01591, LINC01592, LINC01600, LINC01605, LINC01606, LINC01607, LINC01609, LINC01611, LINC01612, LINC01613, LINC01619, LINC01623, LINC01627, LINC01629,
LINC01630, LINC01634, LINC01635, LINC01637, LINC01638, LINC01639, LINC01641, LINC01643, LINC01644, LINC01647, LINC01649, LINC01653, LINC01654, LINC01656, LINC01657, LINC01664, LINC01667, LINC01671, LINC01673, LINC01676, LINC01680, LINC01681, LINC01686, LINC01687, LINC01690,
LINC01692, LINC01694, LINC01695, LINC01696, LINC01697, LINC01699, LINC01703, LINC01704, LINC01707, LINC01708, LINC01711, LINC01716, LINC01718, LINC01720, LINC01726, LINC01728, LINC01730, LINC01732, LINC01734, LINC01738, LINC01739, LINC01742, LINC01743, LINC01744, LINC01745,
LINC01746, LINC01748, LINC01750, LINC01756, LINC01757, LINC01758, LINC01762, LINC01766, LINC01767, LINC01770, LINC01775, LINC01776, LINC01777, LINC01778, LINC01779, LINC01780, LINC01781, LINC01787, LINC01788, LINC01800, LINC01805, LINC01806, LINC01809, LINC01810, LINC01811,
LINC01812, LINC01815, LINC01816, LINC01817, LINC01818, LINC01819, LINC01820, LINC01821, LINC01823, LINC01824, LINC01825, LINC01827, LINC01829, LINC01831, LINC01833, LINC01840, LINC01843, LINC01844, LINC01849, LINC01852, LINC01853, LINC01854, LINC01856, LINC01864, LINC01867,
LINC01871, LINC01872, LINC01873, LINC01875, LINC01876, LINC01877, LINC01878, LINC01886, LINC01888, LINC01890, LINC01893, LINC01895, LINC01901, LINC01902, LINC01903, LINC01904, LINC01907, LINC01909, LINC01910, LINC01913, LINC01914, LINC01915, LINC01917, LINC01919, LINC01920,
LINC01922, LINC01923, LINC01924, LINC01925, LINC01926, LINC01928, LINC01929, LINC01931, LINC01933, LINC01935, LINC01941, LINC01944, LINC01945, LINC01946, LINC01947, LINC01950, LINC01951, LINC01953, LINC01954, LINC01956, LINC01957, LINC01960, LINC01962, LINC01963, LINC01968,
LINC01969, LINC01970, LINC01972, LINC01973, LINC01978, LINC01979, LINC01980, LINC01982, LINC01984, LINC01985, LINC01987, LINC01988, LINC01989, LINC01990, LINC01992, LINC01998, LINC01999, LINC02002, LINC02009, LINC02010, LINC02011, LINC02014, LINC02015, LINC02018, LINC02022,
LINC02023, LINC02024, LINC02025, LINC02026, LINC02028, LINC02029, LINC02033, LINC02037, LINC02044, LINC02050, LINC02052, LINC02055, LINC02057, LINC02066, LINC02067, LINC02068, LINC02069, LINC02074, LINC02075, LINC02076, LINC02078, LINC02082, LINC02090, LINC02093, LINC02097,
LINC02098, LINC02099, LINC02102, LINC02104, LINC02106, LINC02112, LINC02115, LINC02118, LINC02122, LINC02125, LINC02128, LINC02130, LINC02131, LINC02133, LINC02135, LINC02138, LINC02139, LINC02140, LINC02142, LINC02148, LINC02150, LINC02154, LINC02159, LINC02160, LINC02165,
LINC02166, LINC02167, LINC02168, LINC02171, LINC02172, LINC02174, LINC02175, LINC02179, LINC02180, LINC02181, LINC02186, LINC02188, LINC02189, LINC02192, LINC02193, LINC02194, LINC02195, LINC02199, LINC02200, LINC02201, LINC02202, LINC02204, LINC02205, LINC02210, LINC02210-CRHR1,
LINC02212, LINC02215, LINC02218, LINC02221, LINC02223, LINC02225, LINC02226, LINC02227, LINC02230, LINC02231, LINC02236, LINC02239, LINC02240, LINC02241, LINC02243, LINC02245, LINC02250, LINC02251, LINC02253, LINC02257, LINC02259, LINC02260, LINC02263, LINC02265, LINC02266,
LINC02268, LINC02270, LINC02271, LINC02273, LINC02274, LINC02275, LINC02276, LINC02279, LINC02280, LINC02281, LINC02282, LINC02285, LINC02287, LINC02288, LINC02289, LINC02291, LINC02292, LINC02293, LINC02297, LINC02303, LINC02305, LINC02307, LINC02309, LINC02310, LINC02312,
LINC02314, LINC02316, LINC02321, LINC02323, LINC02324, LINC02325, LINC02328, LINC02331, LINC02338, LINC02339, LINC02343, LINC02345, LINC02351, LINC02352, LINC02353, LINC02356, LINC02357, LINC02360, LINC02361, LINC02363, LINC02366, LINC02367, LINC02369, LINC02371, LINC02372,
LINC02377, LINC02381, LINC02383, LINC02386, LINC02387, LINC02388, LINC02389, LINC02392, LINC02393, LINC02395, LINC02396, LINC02400, LINC02401, LINC02403, LINC02404, LINC02406, LINC02408, LINC02410, LINC02412, LINC02418, LINC02420, LINC02424, LINC02426, LINC02429, LINC02432,
LINC02434, LINC02439, LINC02440, LINC02443, LINC02444, LINC02445, LINC02449, LINC02453, LINC02454, LINC02458, LINC02464, LINC02465, LINC02466, LINC02470, LINC02471, LINC02472, LINC02473, LINC02475, LINC02481, LINC02482, LINC02491, LINC02492, LINC02493, LINC02496, LINC02498,
LINC02499, LINC02504, LINC02506, LINC02509, LINC02511, LINC02517, LINC02518, LINC02519, LINC02522, LINC02524, LINC02525, LINC02530, LINC02532, LINC02534, LINC02535, LINC02537, LINC02538, LINC02539, LINC02541, LINC02542, LINC02545, LINC02547, LINC02548, LINC02550, LINC02552,
LINC02554, LINC02556, LINC02559, LINC02561, LINC02563, LINC02569, LINC02572, LINC02577, LINC02579, LINC02582, LINC02583, LINC02590, LINC02593, LINC02603, LINC02607, LINC02608, LINC02609, LINC02610, LINC02611, LINC02613, LINC02614, LINC02615, LINC02620, LINC02623, LINC02624

Factor: FOXA1 (forkhead box A1)
